methanandamide
Homo sapiens, DSigDB

Evidence: ChEMBL activity

Targets (2):
- TDP1 (tyrosyl-DNA phosphodiesterase 1): Potency 28183.8 nM
- ALDH1A1 (aldehyde dehydrogenase 1 family member A1): Potency 7079.5 nM
